Organism: Arabidopsis thaliana
Source: Gene Ontology annotations
Aspect: biological process
Evidence codes: IDA direct assay; IMP mutant phenotype; IPI physical interaction; NAS non-traceable author statement; TAS traceable author statement

Genes annotated directly (15):
- ATR1 (P450 reductase 1): involved in, NAS PMID:31511315
- CYP71A12 (cytochrome P450 family 71 polypeptide): involved in, NAS PMID:31511315
- CYP71A13 (cytochrome P450 family 71 polypeptide): acts upstream of or within, IMP PMID:17573535 | involved in, NAS PMID:31511315
- CYP79B2 (cytochrome P450, family 79, subfamily B, polypeptide 2): acts upstream of or within, TAS PMID:16167893 | involved in, NAS PMID:31511315
- CYP79B3 (cytochrome P450, family 79, subfamily B, polypeptide 3): acts upstream of or within, TAS PMID:16167893
- GGP1 (Class I glutamine amidotransferase-like superfamily protein): acts upstream of or within, IMP PMID:23449503
- GSTU4 (glutathione S-transferase tau 4): acts upstream of or within, IPI with CYP71A13 PMID:18650403 | involved in, NAS PMID:31511315
- MKK9 (MAP kinase kinase 9): acts upstream of or within, IDA PMID:18693252
- MPK3 (mitogen-activated protein kinase 3): acts upstream of or within, IMP PMID:18378893
- MPK6 (MAP kinase 6): acts upstream of or within, IMP PMID:18378893
- NAC042 (NAC domain containing protein 42): acts upstream of or within, IMP PMID:22295908
- PAD3 (Cytochrome P450 superfamily protein): acts upstream of or within, IDA PMID:16766671; IMP PMID:16766671 | involved in, NAS PMID:31511315
- WES1 (Auxin-responsive GH3 family protein): acts upstream of or within, IMP PMID:22624950
- WRKY33 (WRKY DNA-binding protein 33): acts upstream of or within, IMP PMID:18650934
- WRKY70 (WRKY DNA-binding protein 70): acts upstream of negative effect, IMP PMID:16623907

Complexes and other annotated entities (1):
- Camalexin biosynthetic metabolon complex: involved in, NAS PMID:31511315

GO term: camalexin biosynthetic process
The chemical reactions and pathways resulting in the formation of camalexin, an indole phytoalexin.
Identifier: GO:0010120
Synonyms: camalexin anabolism; camalexin biosynthesis; camalexin formation; camalexin synthesis
Parent terms: is a indole phytoalexin biosynthetic process; is a sulfur compound biosynthetic process
